Organism: Homo sapiens
Source: Gene Ontology annotations
Aspect: cellular component
Evidence codes: IBA biological aspect of ancestor; IDA direct assay; IEA electronic annotation; ISS sequence or structural similarity

Genes annotated directly (8):
- DLG4 (discs large MAGUK scaffold protein 4): located in, ISS; IEA
- GRIA1 (glutamate ionotropic receptor AMPA type subunit 1): located in, ISS; IEA
- GRM5 (glutamate metabotropic receptor 5): located in, IEA
- HOMER1 (homer scaffold protein 1): located in, ISS
- NTSR1 (neurotensin receptor 1): located in, IEA
- PALM (paralemmin): is active in, IBA | located in, IEA
- SHANK3 (SH3 and multiple ankyrin repeat domains 3): located in, ISS
- SLC9A5 (solute carrier family 9 member A5): located in, IDA PMID:21551074

Complexes and other annotated entities (1):
- Amyloid-beta protein 42 oligomeric complex: located in, IDA (part of hippocampal neuron) PMID:20032460

Further genes annotated to more specific terms (170):
ATP6AP2, ARHGAP32, RGS7BP, DRD2, NEURL1, GRID1, OPRD1, ATP2B2, ADGRB1, SORCS2, KCNJ2, PPFIA2, NLGN2, HIP1R, RGS14, PDLIM4, NRGN, OPHN1, AKAP5, APP, EEF2K, ABR, EPHA4, PTCHD1, CRIPT,
PTPRO, GABRB2, SYT11, APBA3, LPAR1, PPP1CC, NTRK2, LRRC4C, SLC8A2, ZNF804A, NR1D1, CPEB4, FXR1, CLCN2, GPHN, MAP1B, NLGN4X, ABI3, CNIH2, P2RX6, ZMYND8, SRGAP2C, ACTN2, ITPKA, STRN4,
ARF4, KCND2, FBXO2, DAGLA, DNM3, KCND3, DGKI, GIPC1, ARFGEF2, SRGAP2, LAMA2, BAIAP2, ANKS1B, PSD, HAP1, GABRB3, FCGR2B, EEA1, ALS2, MAPT, PRKAR2B, ATP1A2, SYNPO, ADORA1, BLOC1S6,
STRN, FARP1, DOCK10, ARHGAP44, GABBR1, KCNN2, EPHB2, DIP2A, NLGN1, KIF3B, ZDHHC12, LRRC7, PPP1R9B, TENM2, BCR, GRM3, MT3, PPP3CA, STX4, CDKL5, IQSEC2, GABRA1, ABI2, DVL1, TANC2,
GPM6A, SHISA8, ABHD17B, RHOA, SLC8A3, NGFR, GPER1, IGF2BP1, SEZ6, LZTS3, PPP1CA, MPP2, APBA2, ABHD17A, SHANK2, ICAM5, ASIC2, DRD1, GRIN1, DLG3, PRRT2, CAMK2A, DDN, KCNC3, CD3E,
ITGB1, ABHD17C, FMR1, PALMD, FRMPD4, SHANK1, CRYAB, ARC, SRGAP2B, NEGR1, KCNA4, GABRG2, CFL1, TRPV1, GRIA3, MYL7, SHISA9, GRIA2, CTTN, DNAJB1, DTNBP1, PPFIA1, TACR3, GRID2, KCND1,
CTTNBP2, PTEN, HPCA, CDK5R1, GRIN2A, GRIA4, NOS1, ITSN1, SIPA1L1, MYH10, SEPTIN11, RPH3A, NLGN4Y, LZTS1, SLC1A1, MTMR2, SYNDIG1, APBA1, SHISA6, SHISA7

GO term: neuron spine
A small membranous protrusion, often ending in a bulbous head and attached to the neuron by a narrow stalk or neck.
Identifier: GO:0044309
Parent terms: is a neuron projection
Child terms with annotated genes: dendritic spine (177); axonal spine (1)
